Curated Gene Ontology annotations of one organism
Evidence codes: IDA direct assay

pentacyclic triterpenoid biosynthetic process (biological process, GO:0019745)
- LCA (Cycloartenol synthase LCA): involved in, IDA PMID:26663356

tetracyclic triterpenoid biosynthetic process (biological process, GO:0010686)
- LCA: involved in, IDA PMID:26663356

triterpenoid biosynthetic process (biological process, GO:0016104)
- LCD (Alpha-onocerin synthase LCD): involved in, IDA PMID:26663356
- LCC (Pre-alpha-onocerin synthase LCC): involved in, IDA PMID:26663356

cycloartenol synthase activity (molecular function, GO:0016871)
- LCA: enables, IDA PMID:26663356

Organism: Lycopodium clavatum
